Organism: Homo sapiens
Source: ChEA3 tissue library, brain
Content: genes co-expressed with the factor in samples of this tissue

Co-expressed genes (300):
TMSB15A, CCDC150, RP11-57G10.1, HMGN2, RHOH, H2AZ1, PTBP2, RP11-680E19.1, DUTP8, TMEM236, BCL2L15, CTD-2521M24.4, IGHV3-37, AB019438.66, IGHVII-43-1D, CT47A10, CT47A2, CT47A3, CT47A4, CT47A5, CT47A8, CT47A9, NPC1L1, RP11-15D14.2, IGHVIII-47-1,
IGHV7-34-1, RP11-79J24.1, IGHV3-33-2, CH17-60O17.1, RP5-964H19.4, RPL37P21, GS1-466O4.2, AL591704.9, RP11-429G17.2, RP11-313I2.6, AC010086.5, AC006445.1, RP11-118E9.1, RP13-146A14.1, RP11-147B8.3, RARRES2P5, RP1-81D8.6, AC078974.2, RP11-373F14.1, RP11-510N19.3, CDY2B, IGHVII-67-1, RP1-90J4.2, RP11-163I18.2, RP5-1021I20.7,
RP11-417P24.1, RP11-1437A8.2, CH17-60O17.6, RP11-373F14.2, RP11-395E19.5, IGHD2OR15-2A, IGHD2OR15-2B, IGLV3-30, IGHJ1P, AC005042.1, AC006499.9, AC008622.1, AC010518.2, AC011380.1, AC012363.1, AC016734.1, AC022210.1, AC026449.1, AC055866.1, AC063956.1, AC063956.2, AC069499.1, AC073130.2, AC098784.1, AC104581.1,
AC105009.1, AL135842.1, AL138751.1, AL158839.1, AL162426.1, AL356135.1, AP001888.1, CH17-184J24.5, CR759815.1, CR847794.1, CT476828.15, CT476828.7, CT476828.8, GU182339.12, GU182339.6, GU182343.5, GU182347.12, GU182352.6, GU182354.3, GU182354.5, GU182358.3, IGHD1-1, IGHD1-14, IGHD1-20, IGHD1-26,
IGHD1-7, IGHD1OR15-1A, IGHD1OR15-1B, IGHD2-15, IGHD2-2, IGHD2-21, IGHD2-8, IGHD3-16, IGHD3-22, IGHD3-3, IGHD3-9, IGHD4-11, IGHD4-17, IGHD4-23, IGHD4-4, IGHD4OR15-4A, IGHD4OR15-4B, IGHD5-12, IGHD5-18, IGHD5-24, IGHD5-5, IGHD5OR15-5A, IGHD5OR15-5B, IGHD6-13, IGHD6-19,
IGHD6-25, IGHD6-6, IGHD7-27, IGHVIII-22-2, MICG, NMTRS-TGA3-1, RP1-66C13.2, RP11-145M9.2, RP11-157B13.10, RP11-324E6.8, RP11-467N20.8, RP4-655C5.7, RP6-166C19.18, RP6-166C19.23, TEX28P1, TEX28P2, TRBD1, TRDD1, TRDD2, TRDD3, USP9YP24, VN1R105P, WI2-1043J20.1, XXBAC-BCX105G6.11, ZNF736P12Y,
KRT18P53, RP11-468N14.4, CH17-184J24.3, CH17-184J24.4, CH17-220P3.1, CH17-220P3.2, CH17-220P3.3, GU182353.5, GU182355.5, RP11-564H18.1, TSPY16P, RP11-586K12.7, ELOCP12, ELOCP6, GU182360.3, AL049872.1, RP11-453N3.7, AC018902.1, RP11-313I2.8, IGLJ4, MTND1P1, AC007322.5, REXO1L9P, ELOCP35, RP1-43O17.2,
IGHV1-14, RP11-434J24.3, IGKV2-4, CTD-2526L21.2, TRBJ2-1, RP11-651H2.1, TSPY21P, CTD-3216D2.4, KSR1P1, TSPY18P, TSPY19P, RP11-468N14.3, RP5-862K6.4, IGKV2-36, ZYXP1, IGHVII-65-1, OR7G15P, IGKV3-31, RPL32P14, IGHVIII-26-1, IGHVIII-76-1, KRTAP9-10P, AC009121.1, RP6-166C19.17, RP6-166C19.20,
RP11-275O4.4, IGHV3-65, RP11-552E4.4, RP5-1004I9.2, LL22NC03-102D1.16, AC005626.3, IGKV2D-19, IGKV2D-36, RP11-736K12.1, RP11-557C9.3, IGHVIII-67-3, RP11-468N14.8, RP11-485B17.12, RP1-197O17.3, GU182338.2, AC005794.1, GU182357.5, RP11-443C10.3, RP11-790L1.3, MTND2P3, IGHV3-50, IGLJ5, RAB9AP1, RAB9AP3, AC010518.3,
RP11-726G23.6, IGHJ2P, RP11-56L13.6, IGKV1D-32, HSFY7P, HSFY8P, RP1-197J16.2, RP11-432M8.4, ELOCP10, ELOCP34, IGHV3-54, AC015818.6, RP11-468N14.1, RP11-136B18.1, LCE3B, RP1-300I2.3, RP11-413N13.1, AE000659.41, RFPL4AP7, RP11-42L13.2, RBMY2AP, IGHV1OR16-2, UBE2V1P12, IGHVIII-25-1, RP11-390C19.1,
BRK1P2, RP5-1193P9.2, IGHJ3P, RP11-473E1.1, RP11-726G23.3, RP11-467N20.11, ZNF736P4Y, IGKV1OR2-11, IGKV1OR2-9, FABP5P13, CYP2C59P, CTD-2054H24.1, PLCE1P1, RP3-433G13.1, RP11-1O2.2, MTND4LP31, IGHV1-12, IGHVIII-11-1, RPS29P28, DASS-397D15.5, KRTAP9-11P, RP11-268G12.2, IGHV1-68, HPRT1P3, RP11-485B17.3,
SPRR2C, DUX4L12, AF196972.10, CT47A6, RP11-27G13.5, RP11-378N18.1, RP11-100N3.2, REXO1L4P, IGLV3-17, RP11-32B5.4, RP11-483E23.5, HSFY6P, IGHVIII-67-2, RP11-303G3.10, RP1-249C1.1, IGKV3D-31, RP11-19P22.3, TSPY25P, ELOCP13, B4GALNT2P1, RP11-380N8.6, IGLV3-7, RP11-448N11.3, IGKV2-18, DUX4L1

Transcription factor: ZNF257 (zinc finger protein 257)
